Curated Gene Ontology annotations of one organism (part 2 of 2)
Evidence codes: EXP inferred from experiment; IDA direct assay; IMP mutant phenotype; IPI physical interaction; ISS sequence or structural similarity; NAS non-traceable author statement; TAS traceable author statement

potassium ion transport (biological process, GO:0006813)
- KCNS1 (Delayed-rectifier potassium channel regulatory subunit KCNS1): involved in, ISS

proteasome-mediated ubiquitin-dependent protein catabolic process (biological process, GO:0043161)
- DDB1 (DNA damage-binding protein 1): involved in, ISS

protein K63-linked ubiquitination (biological process, GO:0070534)
- TRIM5: involved in, ISS

protein autoprocessing (biological process, GO:0016540)
- CTSL: involved in, ISS

protein autoubiquitination (biological process, GO:0051865)
- MARCHF5 (E3 ubiquitin-protein ligase MARCHF5): involved in, ISS

protein folding (biological process, GO:0006457)
- FKBP5 (Peptidyl-prolyl cis-trans isomerase FKBP5): involved in, ISS

protein localization to mitochondrion (biological process, GO:0070585)
- DNAJA1: involved in, ISS

protein localization to plasma membrane (biological process, GO:0072659)
- CD81: involved in, ISS

protein localization to site of double-strand break (biological process, GO:1990166)
- RAD17 (Cell cycle checkpoint protein RAD17): involved in, ISS

protein peptidyl-prolyl isomerization (biological process, GO:0000413)
- PPIA: involved in, ISS

protein refolding (biological process, GO:0042026)
- HSPA1: involved in, ISS

protein stabilization (biological process, GO:0050821)
- PARK7: involved in, ISS
- CALR (Calreticulin): involved in, ISS

protein ubiquitination (biological process, GO:0016567)
- DDB1: involved in, ISS

protein-containing complex assembly (biological process, GO:0065003)
- Q15JD5: involved in, ISS

rRNA transcription (biological process, GO:0009303)
- ANG: involved in, ISS

receptor catabolic process (biological process, GO:0032801)
- TGFB1: involved in, ISS

receptor internalization (biological process, GO:0031623)
- CD81: involved in, ISS
- CAV1: involved in, ISS

regulation of apoptotic process (biological process, GO:0042981)
- GJA1: involved in, ISS

regulation of apoptotic signaling pathway (biological process, GO:2001233)
- PPIA: involved in, ISS

regulation of cell population proliferation (biological process, GO:0042127)
- TGFB2: involved in, ISS

regulation of complement activation (biological process, GO:0030449)
- C1QBP: involved in, ISS

regulation of defecation (biological process, GO:2000292)
- DRD2: involved in, ISS

regulation of inflammatory response (biological process, GO:0050727)
- PARK7: involved in, ISS
- AHSG: involved in, ISS

regulation of lipopolysaccharide-mediated signaling pathway (biological process, GO:0031664)
- TRIM5: involved in, ISS

regulation of macrophage migration (biological process, GO:1905521)
- CD81: involved in, ISS

regulation of mitochondrial fission (biological process, GO:0090140)
- MARCHF5: involved in, ISS

regulation of mitotic spindle assembly (biological process, GO:1901673)
- HSPA1: involved in, ISS

regulation of neuron apoptotic process (biological process, GO:0043523)
- PARK7: involved in, ISS

regulation of potassium ion transmembrane transport (biological process, GO:1901379)
- KCNS1: involved in, ISS

regulation of protein transport (biological process, GO:0051223)
- DNAJA1: involved in, ISS

regulation of protein ubiquitination (biological process, GO:0031396)
- DAXX: involved in, ISS

regulation of proteolysis (biological process, GO:0030162)
- SERPINA1 (Alpha-1-antitrypsin): involved in, NAS PMID:6333329

regulation of timing of catagen (biological process, GO:0051794)
- TGFB2: involved in, ISS

regulation of transforming growth factor beta2 production (biological process, GO:0032909)
- TGFB2: involved in, ISS

regulation of viral genome replication (biological process, GO:0045069)
- PPIA: involved in, ISS

renal absorption (biological process, GO:0070293)
- CLDN4: involved in, ISS

response to bacterium (biological process, GO:0009617)
- DEFB1: involved in, ISS

response to cholesterol (biological process, GO:0070723)
- TGFB1: involved in, ISS

response to endoplasmic reticulum stress (biological process, GO:0034976)
- CFTR: involved in, ISS

response to estradiol (biological process, GO:0032355)
- TGFB1: involved in, ISS

response to hypoxia (biological process, GO:0001666)
- ANG: involved in, ISS
- Q15JD5: involved in, ISS
- TGFB2: involved in, ISS

response to ionizing radiation (biological process, GO:0010212)
- BABAM2: involved in, ISS

response to oxidative stress (biological process, GO:0006979)
- PARK7: involved in, ISS

response to progesterone (biological process, GO:0032570)
- TGFB1: involved in, ISS
- TGFB2: involved in, ISS

response to wounding (biological process, GO:0009611)
- TGFB1: involved in, ISS
- TGFB2: involved in, ISS

retinoid metabolic process (biological process, GO:0001523)
- RPE65 (Retinoid isomerohydrolase): involved in, ISS

ribosomal small subunit biogenesis (biological process, GO:0042274)
- RPS4X (Small ribosomal subunit protein eS4): involved in, ISS

salivary gland morphogenesis (biological process, GO:0007435)
- TGFB1: involved in, ISS
- TGFB2: involved in, ISS

semaphorin-plexin signaling pathway (biological process, GO:0071526)
- MET: involved in, ISS

signaling (biological process, GO:0023052)
- ANG: involved in, ISS
- TGFB2: involved in, ISS

single fertilization (biological process, GO:0007338)
- CD9: involved in, ISS

skeletal muscle fiber development (biological process, GO:0048741)
- CAV2: involved in, ISS

somatic stem cell division (biological process, GO:0048103)
- TGFB2: involved in, ISS

sperm capacitation (biological process, GO:0048240)
- CFTR: involved in, ISS

sperm-egg recognition (biological process, GO:0035036)
- CD9: involved in, ISS

spermatogenesis (biological process, GO:0007283)
- GJA1: involved in, ISS
- ASZ1: involved in, ISS

symbiont entry into host cell (biological process, GO:0046718)
- CTSL: involved in, IDA PMID:16571833; involved in, IMP PMID:15831716

tRNA nucleoside ribose methylation (biological process, GO:0002128)
- THADA (tRNA (32-2'-O)-methyltransferase regulator THADA): involved in, ISS

transepithelial water transport (biological process, GO:0035377)
- CFTR: involved in, ISS

transforming growth factor beta receptor signaling pathway (biological process, GO:0007179)
- TGFB1: involved in, ISS
- TGFB2: involved in, ISS

transposable element silencing (biological process, GO:0010526)
- ASZ1: involved in, ISS
- APOBEC3G: involved in, ISS

triglyceride biosynthetic process (biological process, GO:0019432)
- DGAT1: involved in, ISS

tumor necrosis factor-mediated signaling pathway (biological process, GO:0033209)
- STAT1 alpha: involved in, ISS

type II interferon-mediated signaling pathway (biological process, GO:0060333)
- STAT1 alpha: involved in, ISS

vesicle fusion (biological process, GO:0006906)
- CAV2: involved in, ISS PMID:12743374

wound healing (biological process, GO:0042060)
- TGFB2: involved in, ISS

zeaxanthin biosynthetic process (biological process, GO:1901827)
- RPE65: involved in, ISS

zymogen activation (biological process, GO:0031638)
- CTSL: involved in, ISS

BRCA1-A complex (cellular component, GO:0070531)
- BABAM2: part of, ISS

BRISC complex (cellular component, GO:0070552)
- BABAM2: part of, ISS

Cul4-RING E3 ubiquitin ligase complex (cellular component, GO:0080008)
- DDB1: part of, ISS

Cul4A-RING E3 ubiquitin ligase complex (cellular component, GO:0031464)
- DDB1: part of, ISS

Cul4B-RING E3 ubiquitin ligase complex (cellular component, GO:0031465)
- DDB1: part of, ISS

FAR/SIP/STRIPAK complex (cellular component, GO:0090443)
- CTTNBP2 (Cortactin-binding protein 2): part of, ISS

Golgi apparatus (cellular component, GO:0005794)
- PRNP (Major prion protein): located in, ISS

Golgi membrane (cellular component, GO:0000139)
- DRD2: located in, ISS

MutSalpha complex (cellular component, GO:0032301)
- MSH2 (DNA mismatch repair protein Msh2): part of, ISS

P-body (cellular component, GO:0000932)
- TRIM5: located in, ISS
- APOBEC3G: located in, ISS

PML body (cellular component, GO:0016605)
- DAXX: located in, ISS
- Q15JD5: located in, ISS

actin cytoskeleton (cellular component, GO:0015629)
- ACTB (Actin, cytoplasmic 1): located in, ISS

anchoring junction (cellular component, GO:0070161)
- CXCR4: located in, ISS
- GJA1: located in, ISS

angiogenin-PRI complex (cellular component, GO:0032311)
- ANG: part of, ISS

apical plasma membrane (cellular component, GO:0016324)
- CTSL: located in, ISS
- GJA1: located in, ISS
- CFTR: located in, ISS

axon (cellular component, GO:0030424)
- VIM: located in, ISS
- TGFB2: located in, ISS

basement membrane (cellular component, GO:0005604)
- ANG: located in, ISS

basolateral plasma membrane (cellular component, GO:0016323)
- CD81: located in, ISS

bicellular tight junction (cellular component, GO:0005923)
- CLDN4: located in, ISS; located in, ISS (part of bile canaliculus; part of liver)

blood microparticle (cellular component, GO:0072562)
- TGFB1: located in, ISS

caveola (cellular component, GO:0005901)
- CAV2: located in, ISS PMID:15703204
- CAV1: located in, ISS

cell junction (cellular component, GO:0030054)
- GJA1: located in, ISS

cell surface (cellular component, GO:0009986)
- TGFB1: located in, ISS
- MBL2 (Mannose-binding protein C): located in, ISS
- CALR: located in, ISS

centrosome (cellular component, GO:0005813)
- TP53: located in, ISS
- HSPA1: located in, ISS
- YPEL5: colocalizes with, IDA PMID:20580816

chromaffin granule (cellular component, GO:0042583)
- CTSL: located in, ISS

chromosome (cellular component, GO:0005694)
- MSH2: located in, ISS
- RAD17: located in, ISS

connexin complex (cellular component, GO:0005922)
- GJA1: part of, ISS

cortical granule (cellular component, GO:0060473)
- CALR: located in, ISS

cytoplasm (cellular component, GO:0005737)
- CYTH2 (Cytohesin-2): located in, ISS
- ANG: is active in, ISS
- TGFB1: located in, ISS
- TP53: located in, ISS
- PARK7: located in, ISS
- FKBP5: located in, ISS
- RPS4X: located in, ISS
- PRDX5 (Peroxiredoxin-5, mitochondrial): located in, ISS
- STK4: located in, ISS
- VIM: located in, ISS
- C1QBP: located in, ISS
- TES: located in, ISS
- RPE65: located in, ISS
- TRIM5: located in, ISS
- MT2: located in, ISS
- IRS1: located in, ISS
- BABAM2: located in, ISS
- TTLL5 (Tubulin polyglutamylase TTLL5): located in, ISS
- APOBEC3G: located in, ISS
- PPIA: located in, ISS
- STAT1 alpha: located in, ISS
- CAV1: located in, ISS
- DDB1: located in, ISS
- MT1: located in, ISS

cytoplasmic ribonucleoprotein granule (cellular component, GO:0036464)
- TRIM5: located in, ISS

cytoplasmic side of plasma membrane (cellular component, GO:0009898)
- CYTH1 (Cytohesin-1): located in, ISS

cytoskeleton (cellular component, GO:0005856)
- ACTB: located in, ISS

cytosol (cellular component, GO:0005829)
- PARK7: located in, ISS
- DAXX: located in, ISS
- CYTH1: located in, ISS
- PPIA: located in, ISS

dendritic spine (cellular component, GO:0043197)
- CTTNBP2: located in, ISS

dense body (cellular component, GO:0097433)
- ACTB: located in, ISS

early endosome (cellular component, GO:0005769)
- CXCR4: located in, ISS
- CFTR: located in, ISS

early endosome membrane (cellular component, GO:0031901)
- CFTR: located in, ISS

endocytic vesicle (cellular component, GO:0030139)
- ANG: located in, ISS

endoplasmic reticulum (cellular component, GO:0005783)
- TP53: located in, ISS
- MARCHF5: located in, ISS
- PARK7: located in, ISS
- GJA1: located in, ISS
- PDIA3 (Protein disulfide-isomerase A3): located in, ISS

endoplasmic reticulum lumen (cellular component, GO:0005788)
- CALR: located in, ISS
- PDIA3: located in, ISS

endoplasmic reticulum membrane (cellular component, GO:0005789)
- SOAT2: located in, ISS
- MARCHF5: located in, ISS
- DGAT1: located in, ISS
- SOAT1: located in, ISS
- RPE65: located in, ISS
- CFTR: located in, ISS

endosome (cellular component, GO:0005768)
- CAV1: located in, ISS

external side of plasma membrane (cellular component, GO:0009897)
- CCR5 (C-C chemokine receptor type 5): located in, ISS

extracellular matrix (cellular component, GO:0031012)
- TGFB2: located in, ISS

extracellular region (cellular component, GO:0005576)
- ANG: located in, ISS
- TGFB1: located in, TAS; located in, ISS
- MBL2: located in, ISS
- ASIP: located in, ISS
- C1QBP: located in, ISS
- CTSL: located in, ISS
- TGFB2: located in, ISS
- RNASE6 (Ribonuclease K6): located in, ISS
- DEFB1: located in, ISS
- CD59: located in, ISS
- PPIA: located in, ISS
- CD163 (Scavenger receptor cysteine-rich type 1 protein M130): located in, ISS
- CAMP: located in, ISS
- WNT7A (Protein Wnt-7a): located in, ISS
- CSF2 (Granulocyte-macrophage colony-stimulating factor): located in, ISS

focal adhesion (cellular component, GO:0005925)
- ACTB: located in, ISS

gap junction (cellular component, GO:0005921)
- GJA1: located in, ISS

immunological synapse (cellular component, GO:0001772)
- CD81: located in, ISS

intercalated disc (cellular component, GO:0014704)
- GJA1: located in, ISS

intermediate filament (cellular component, GO:0005882)
- VIM: located in, ISS

intracellular membrane-bounded organelle (cellular component, GO:0043231)
- IRS1: located in, ISS

late endosome (cellular component, GO:0005770)
- CXCR4: located in, ISS

lysosome (cellular component, GO:0005764)
- CXCR4: located in, ISS
- CTSL: located in, ISS
- RNASE6: located in, ISS

melanosome (cellular component, GO:0042470)
- PDIA3: located in, ISS

membrane (cellular component, GO:0016020)
- CD81: located in, ISS
- DGAT1: located in, ISS
- RPE65: located in, ISS
- DEFB1: located in, ISS
- CFTR: located in, ISS

membrane raft (cellular component, GO:0045121)
- PARK7: located in, ISS
- PRNP: colocalizes with, ISS
- CD209 (CD209 antigen): located in, ISS
- CAV1: located in, ISS

microvesicle (cellular component, GO:1990742)
- DEFB1: located in, ISS

microvillus (cellular component, GO:0005902)
- TGFB1: colocalizes with, ISS

midbody (cellular component, GO:0030496)
- YPEL5: located in, IDA PMID:20580816

mitochondrial inner membrane (cellular component, GO:0005743)
- MT-CYB (Cytochrome b): located in, ISS
- MT-ND4L (NADH-ubiquinone oxidoreductase chain 4L): located in, ISS
- MT-CO2 (Cytochrome c oxidase subunit 2): located in, ISS

mitochondrial matrix (cellular component, GO:0005759)
- TP53: located in, ISS
- C1QBP: located in, EXP PMID:10823864

mitochondrial outer membrane (cellular component, GO:0005741)
- MARCHF5: located in, ISS

mitochondrion (cellular component, GO:0005739)
- TP53: located in, ISS
- PARK7: located in, ISS
- GADD45GIP1 (Large ribosomal subunit protein mL64): located in, ISS
- PRDX5: located in, ISS
- MT-CO2: located in, ISS
- GJA1: located in, ISS

mitotic spindle pole (cellular component, GO:0097431)
- YPEL5: located in, IDA PMID:20580816

motile cilium (cellular component, GO:0031514)
- HAVCR1 (Hepatitis A virus cellular receptor 1): part of, IDA PMID:21536871

neuronal cell body (cellular component, GO:0043025)
- TGFB2: located in, ISS

nuclear chromosome (cellular component, GO:0000228)
- TOP1: colocalizes with, ISS

nuclear matrix (cellular component, GO:0016363)
- VIM: located in, ISS

nucleolus (cellular component, GO:0005730)
- ANG: located in, ISS
- TP53: located in, ISS
- Q15JD5: located in, ISS
- TOP1: located in, ISS
- STAT1 alpha: located in, ISS

nucleoplasm (cellular component, GO:0005654)
- Q15JD5: located in, ISS
- TOP1: located in, ISS

nucleus (cellular component, GO:0005634)
- ANG: located in, ISS; is active in, ISS
- TGFB1: located in, ISS
- TP53: located in, ISS
- PARK7: located in, ISS
- DAXX: located in, IDA PMID:17081986; located in, ISS
- GADD45GIP1: located in, ISS
- FKBP5: located in, ISS
- ACTB: located in, ISS
- YPEL5: located in, IDA PMID:20580816
- STK4: located in, ISS
- C1QBP: located in, ISS
- MSH2: located in, ISS
- TRIM5: located in, ISS
- MT2: located in, ISS
- IRS1: located in, ISS
- TOP1: located in, ISS
- BABAM2: located in, ISS
- TTLL5: located in, ISS
- APOBEC3G: located in, ISS
- PPIA: located in, ISS
- STAT1 alpha: located in, ISS
- CFTR: located in, ISS
- RAD17: located in, ISS
- DDB1: located in, ISS
- MT1: located in, ISS

perinuclear region of cytoplasm (cellular component, GO:0048471)
- CAV2: located in, ISS PMID:18081315
- KCNS1: located in, ISS

peroxisomal matrix (cellular component, GO:0005782)
- PRDX5: located in, ISS

pi-body (cellular component, GO:0071546)
- ASZ1: located in, ISS

plasma membrane (cellular component, GO:0005886)
- CYTH2: located in, ISS
- CD81: located in, ISS
- CCR5: located in, ISS
- CLDN4: located in, ISS
- PARK7: located in, ISS
- CXCR4: located in, ISS
- ACTB: located in, ISS
- CD4: located in, ISS
- PRNP: located in, ISS
- KCNS1: located in, ISS
- VIM: located in, ISS
- C1QBP: located in, EXP PMID:10747014
- CYTH1: located in, ISS
- GJA1: located in, ISS
- BDKRB1 (B1 bradykinin receptor): located in, ISS
- HAVCR1: located in, ISS
- GPR15: located in, ISS
- PLAUR (Urokinase plasminogen activator surface receptor): located in, ISS
- DRD3: located in, ISS
- RPSA (Small ribosomal subunit protein uS2): located in, ISS
- CD59: located in, ISS; is active in, ISS
- CD163: located in, ISS
- CD9: located in, ISS
- CFTR: located in, ISS
- DRD2: located in, ISS
- MC1R (Melanocyte-stimulating hormone receptor): located in, ISS
- CAV1: located in, ISS
- CD151 (CD151 antigen): located in, ISS

plasma membrane raft (cellular component, GO:0044853)
- CAV2: located in, ISS PMID:15569306

postsynaptic membrane (cellular component, GO:0045211)
- DRD2: is active in, ISS

protein-containing complex (cellular component, GO:0032991)
- ACTB: part of, ISS

recycling endosome membrane (cellular component, GO:0055038)
- CFTR: located in, ISS

respiratory chain complex I (cellular component, GO:0045271)
- MT-ND4L: part of, ISS

respiratory chain complex IV (cellular component, GO:0045277)
- MT-CO2: part of, ISS

ribonucleoprotein complex (cellular component, GO:1990904)
- HSPA1: part of, ISS
- RPS4X: part of, ISS
- APOBEC3G: part of, ISS

ribosome (cellular component, GO:0005840)
- RPS4X: located in, ISS

sarcoplasmic reticulum lumen (cellular component, GO:0033018)
- CALR: located in, ISS

site of double-strand break (cellular component, GO:0035861)
- RAD17: is active in, ISS

small-subunit processome (cellular component, GO:0032040)
- RPS4X: part of, ISS

sperm midpiece (cellular component, GO:0097225)
- DEFB1: located in, ISS

symbiont cell surface (cellular component, GO:0106139)
- MBL2: is active in, ISS
- GBP1: is active in, ISS

tetraspanin-enriched microdomain (cellular component, GO:0097197)
- CD81: located in, ISS

vesicle (cellular component, GO:0031982)
- CAMP: located in, ISS

voltage-gated potassium channel complex (cellular component, GO:0008076)
- KCNS1: part of, ISS

ATP hydrolysis activity (molecular function, GO:0016887)
- ACTB: enables, ISS
- CFTR: enables, ISS

ATP-dependent DNA/DNA annealing activity (molecular function, GO:0036310)
- TP53: enables, ISS

ATPase activator activity (molecular function, GO:0001671)
- DNAJA1: enables, ISS

C-C chemokine receptor activity (molecular function, GO:0016493)
- CCR5: enables, ISS

C-X-C motif chemokine 12 receptor activity (molecular function, GO:0038147)
- CXCR4: enables, ISS

CCR6 chemokine receptor binding (molecular function, GO:0031731)
- DEFB1: enables, ISS

D1 dopamine receptor binding (molecular function, GO:0031748)
- CAV2: enables, ISS PMID:15569306

DNA binding (molecular function, GO:0003677)
- TP53: enables, ISS
- TOP1: enables, ISS

DNA topoisomerase type I (single strand cut, ATP-independent) activity (molecular function, GO:0003917)
- TOP1: enables, ISS

DNA-binding transcription factor activity, RNA polymerase II-specific (molecular function, GO:0000981)
- TP53: enables, ISS
- TP73: enables, ISS
- STAT1 alpha: enables, ISS

GTP binding (molecular function, GO:0005525)
- GBP1: enables, ISS

GTPase activity (molecular function, GO:0003924)
- GBP1: enables, ISS

Hsp70 protein binding (molecular function, GO:0030544)
- DNAJA1: enables, ISS

MAP kinase kinase kinase activity (molecular function, GO:0004709)
- MOS: enables, ISS

MHC class II protein complex binding (molecular function, GO:0023026)
- CD4: enables, ISS

NADH dehydrogenase (ubiquinone) activity (molecular function, GO:0008137)
- MT-ND4L: enables, ISS

RNA nuclease activity (molecular function, GO:0004540)
- ANG: enables, ISS

RNA polymerase II cis-regulatory region sequence-specific DNA binding (molecular function, GO:0000978)
- TP53: enables, ISS
- TOP1: enables, ISS

RNA polymerase II-specific DNA-binding transcription factor binding (molecular function, GO:0061629)
- DAXX: enables, ISS

SH2 domain binding (molecular function, GO:0042169)
- IRS1: enables, ISS

actin binding (molecular function, GO:0003779)
- ANG: enables, ISS

adrenergic receptor binding (molecular function, GO:0031690)
- C1QBP: enables, ISS

all-trans-retinyl-ester hydrolase, 11-cis retinol forming activity (molecular function, GO:0052885)
- RPE65: enables, ISS

all-trans-retinyl-palmitate hydrolase, 11-cis retinol forming activity (molecular function, GO:0052884)
- RPE65: enables, ISS

amyloid-beta binding (molecular function, GO:0001540)
- TGFB2: enables, ISS

bicarbonate transmembrane transporter activity (molecular function, GO:0015106)
- CFTR: enables, ISS

calcium ion binding (molecular function, GO:0005509)
- CALR: enables, ISS

cardiolipin binding (molecular function, GO:1901612)
- RPE65: enables, ISS

chloride channel activity (molecular function, GO:0005254)
- CFTR: enables, ISS

chloride channel inhibitor activity (molecular function, GO:0019869)
- CFTR: enables, ISS

chloride transmembrane transporter activity (molecular function, GO:0015108)
- CFTR: enables, ISS

cholesterol O-acyltransferase activity (molecular function, GO:0034736)
- SOAT2: enables, ISS
- SOAT1: enables, ISS

cholesterol binding (molecular function, GO:0015485)
- CD81: enables, ISS
- SOAT1: enables, ISS

chromatin binding (molecular function, GO:0003682)
- TOP1: enables, ISS

chromatin-protein adaptor activity (molecular function, GO:0140463)
- RAD17: enables, ISS

complement component C1q complex binding (molecular function, GO:0001849)
- C1QBP: enables, ISS

copper ion binding (molecular function, GO:0005507)
- ANG: enables, ISS
- TP53: enables, ISS
- PARK7: enables, ISS
- PRNP: enables, ISS

cysteine-type endopeptidase activity (molecular function, GO:0004197)
- CTSL: enables, IDA PMID:16571833; enables, IMP PMID:15831716; enables, ISS

cytidine deaminase activity (molecular function, GO:0004126)
- APOBEC3G: enables, ISS

cytochrome-c oxidase activity (molecular function, GO:0004129)
- MT-CO2: enables, ISS; contributes to, ISS

cytokine activity (molecular function, GO:0005125)
- CSF2: enables, ISS

diacylglycerol O-acyltransferase activity (molecular function, GO:0004144)
- DGAT1: enables, ISS

dopamine neurotransmitter receptor activity, coupled via Gi/Go (molecular function, GO:0001591)
- DRD3: enables, ISS

enzyme inhibitor activity (molecular function, GO:0004857)
- C1QBP: enables, ISS

gap junction hemi-channel activity (molecular function, GO:0055077)
- GJA1: enables, ISS

glyoxalase (glycolic acid-forming) activity (molecular function, GO:1990422)
- PARK7: enables, ISS

guanyl-nucleotide exchange factor activity (molecular function, GO:0005085)
- CYTH2: enables, ISS
- CYTH1: enables, ISS

heparan sulfate binding (molecular function, GO:1904399)
- PPIA: enables, ISS

heparin binding (molecular function, GO:0008201)
- ANG: enables, ISS

hyaluronic acid binding (molecular function, GO:0005540)
- C1QBP: enables, ISS

identical protein binding (molecular function, GO:0042802)
- CLDN4: enables, ISS
- DEFB1: enables, ISS

inositol 1,4,5 trisphosphate binding (molecular function, GO:0070679)
- CYTH2: enables, ISS

insulin receptor binding (molecular function, GO:0005158)
- IRS1: enables, ISS

insulin-like growth factor receptor binding (molecular function, GO:0005159)
- IRS1: enables, ISS

integrin binding (molecular function, GO:0005178)
- CD81: enables, ISS
- PPIA: enables, ISS
- CD9: enables, ISS
- CD151: enables, ISS

intracellularly ATP-gated chloride channel activity (molecular function, GO:0005260)
- CFTR: enables, ISS

isomerase activity (molecular function, GO:0016853)
- RPE65: enables, ISS

kininogen binding (molecular function, GO:0030984)
- C1QBP: enables, ISS

lipopolysaccharide binding (molecular function, GO:0001530)
- GBP1: enables, ISS

mRNA binding (molecular function, GO:0003729)
- PARK7: enables, ISS
- C1QBP: enables, ISS

mercury ion binding (molecular function, GO:0045340)
- PARK7: enables, ISS

mitochondrial ribosome binding (molecular function, GO:0097177)
- C1QBP: enables, ISS

molecular condensate scaffold activity (molecular function, GO:0140693)
- TP53: enables, ISS

oxysterol binding (molecular function, GO:0008142)
- CAV1: enables, ISS

pattern recognition receptor activity (molecular function, GO:0038187)
- TRIM5: enables, ISS

peptidase activity (molecular function, GO:0008233)
- PARK7: enables, ISS

peptidyl-prolyl cis-trans isomerase activity (molecular function, GO:0003755)
- FKBP5: enables, ISS
- PPIA: enables, ISS

phosphatidylcholine binding (molecular function, GO:0031210)
- RPE65: enables, ISS

phosphatidylinositol 3-kinase binding (molecular function, GO:0043548)
- IRS1: enables, ISS

phosphatidylserine binding (molecular function, GO:0001786)
- RPE65: enables, ISS

polyubiquitin modification-dependent protein binding (molecular function, GO:0031593)
- BABAM2: enables, ISS

potassium channel regulator activity (molecular function, GO:0015459)
- KCNS1: enables, ISS

promoter-specific chromatin binding (molecular function, GO:1990841)
- TP53: enables, ISS

protein binding (molecular function, GO:0005515)
- TGFB1: enables, ISS
- TP53: enables, IPI with UniProtKB:A2T3M4 PMID:23576507
- Q6SSD8 (ATP-binding cassette sub-family E member 1): enables, IPI with UniProtKB:P03348 (occurs in plasma membrane) PMID:21543480
- C1QBP: enables, IPI with UniProtKB:P0DQD2 PMID:10747014; enables, IPI with UniProtKB:P07566-PRO_0000041308 PMID:12034482; enables, IPI with UniProtKB:O40955-PRO_0000240177 PMID:22238231
- GJA1: enables, IPI with UniProtKB:Q02487-1 PMID:21220045
- LMAN1 (Protein ERGIC-53): enables, IPI with UniProtKB:Q8NI22 PMID:12717434
- PDIA3: enables, IPI with UniProtKB:P55157 PMID:10946006; enables, IPI with UniProtKB:P55157 PMID:26224785; enables, IPI with UniProtKB:P55157 PMID:27487388

protein deglycase activity (molecular function, GO:0036524)
- PARK7: enables, ISS; NOT enables, ISS

protein disulfide isomerase activity (molecular function, GO:0003756)
- PDIA3: enables, ISS

protein homodimerization activity (molecular function, GO:0042803)
- ANG: enables, ISS
- PARK7: enables, ISS
- DAXX: enables, ISS
- TGFB2: enables, ISS

protein sequestering activity (molecular function, GO:0140311)
- CD59: enables, ISS

protein serine kinase activity (molecular function, GO:0106310)
- STK4: enables, ISS

protein serine/threonine kinase activity (molecular function, GO:0004674)
- MOS: enables, ISS
- STK4: enables, ISS

protein-folding chaperone binding (molecular function, GO:0051087)
- DNAJA1: enables, ISS

protein-glutamic acid ligase activity, elongating (molecular function, GO:0106438)
- TTLL5: enables, ISS

protein-glutamic acid ligase activity, initiating (molecular function, GO:0106437)
- TTLL5: enables, ISS

quinol-cytochrome-c reductase activity (molecular function, GO:0008121)
- UQCRFS1 (Cytochrome b-c1 complex subunit Rieske, mitochondrial): enables, ISS

receptor antagonist activity (molecular function, GO:0048019)
- ASIP: enables, ISS

retinol O-fatty-acyltransferase activity (molecular function, GO:0050252)
- DGAT1: enables, ISS

serine-type endopeptidase inhibitor activity (molecular function, GO:0004867)
- SERPINA1: enables, NAS PMID:6333329

signaling receptor binding (molecular function, GO:0005102)
- ANG: enables, ISS
- TGFB2: enables, ISS

sterol O-acyltransferase activity (molecular function, GO:0004772)
- SOAT2: enables, ISS
- SOAT1: enables, IDA PMID:11294643; enables, ISS

structural constituent of cytoskeleton (molecular function, GO:0005200)
- VIM: enables, ISS

tRNA-specific ribonuclease activity (molecular function, GO:0004549)
- ANG: enables, ISS

thioredoxin-dependent peroxiredoxin activity (molecular function, GO:0140824)
- PRDX5: enables, ISS

transcription coactivator activity (molecular function, GO:0003713)
- DAXX: enables, ISS

transcription corepressor activity (molecular function, GO:0003714)
- DAXX: enables, IMP PMID:17081986
- C1QBP: enables, ISS

transforming growth factor beta receptor binding (molecular function, GO:0005160)
- TGFB2: enables, ISS

tubulin binding (molecular function, GO:0015631)
- GJA1: enables, ISS

tubulin-glutamic acid ligase activity (molecular function, GO:0070740)
- TTLL5: enables, ISS

type 1 melanocortin receptor binding (molecular function, GO:0070996)
- ASIP: enables, ISS

type I transforming growth factor beta receptor binding (molecular function, GO:0034713)
- TGFB1: enables, ISS

type II transforming growth factor beta receptor binding (molecular function, GO:0005114)
- TGFB1: enables, ISS
- TGFB2: enables, ISS

type III transforming growth factor beta receptor binding (molecular function, GO:0034714)
- TGFB1: enables, ISS
- TGFB2: enables, ISS

ubiquitin protein ligase activity (molecular function, GO:0061630)
- MARCHF5: enables, ISS

ubiquitin-protein transferase activity (molecular function, GO:0004842)
- TRIM5: enables, ISS

virus receptor activity (molecular function, GO:0001618)
- HAVCR1: enables, IMP PMID:21536871

zinc ion binding (molecular function, GO:0008270)
- TES: enables, ISS
- MT2: enables, ISS
- MT1: enables, ISS

Organism: Chlorocebus aethiops
